GO term: positive regulation of amino acid transport
Species: Mus musculus
Database: Gene Ontology annotations
Description: Any process that activates, maintains or increases the frequency, rate or extent of the directed movement of amino acids into, out of or within a cell, or between cells, by means of some agent such as a transporter or pore.
Identifier: GO:0051957
Synonyms: positive regulation of amino acid transmembrane transport; up regulation of amino acid transport; up-regulation of amino acid transport; upregulation of amino acid transport
Parent terms: is a positive regulation of amine transport; is a regulation of amino acid transport
Regulates: positively regulates amino acid transport
Child terms with annotated genes: positive regulation of L-glutamate import across plasma membrane (5); positive regulation of glutamate secretion (19); positive regulation of gamma-aminobutyric acid secretion (7); positive regulation of glycine import across plasma membrane (1); positive regulation of proline import across plasma membrane (2); positive regulation of aspartate secretion (2); positive regulation of L-lysine import across plasma membrane (1); positive regulation of L-leucine import across plasma membrane (1); positive regulation of L-arginine import across plasma membrane (1); positive regulation of glutamine transport (1)
Aspect: biological process
Evidence codes: IBA biological aspect of ancestor; IDA direct assay; IEA electronic annotation; IMP mutant phenotype; ISO sequence orthology

Genes annotated directly (2):
- Cltrn (collectrin, amino acid transport regulator): acts upstream of or within, IDA (occurs in metanephros) PMID:17167413; IMP (occurs in metanephros) PMID:17167413 | involved in, IBA
- Ace2 (angiotensin converting enzyme 2): involved in, IEA; ISO

Further genes annotated to more specific terms (35):
Abat Adora2a Agt Arhgef11 Arl6ip1 Avp Avpr1a Avpr1b Cck Dpysl2 Dtnbp1 Gabbr1 Grik1 Grin2b Htr2c Htr6 Itgb1 Kmo Nr3c1 Ntsr1 P2rx7 Psen1 Ptger2 Ptgs2 Rab3gap1
Slc12a2 Slc17a8 Slc36a2 Slc38a3 Slc6a1 Slc7a5 Snap25 Stxbp1 Syt4 Trh
